# STK17A

Organism: Homo sapiens
Source: miEAA, miRTarBase mature

microRNAs (31):
hsa-miR-1250-3p, hsa-miR-1301-5p, hsa-miR-1305, hsa-miR-148a-5p, hsa-miR-29a-5p, hsa-miR-3192-3p, hsa-miR-3616-5p, hsa-miR-3668, hsa-miR-3920, hsa-miR-4635, hsa-miR-4639-3p, hsa-miR-4670-3p, hsa-miR-4762-3p, hsa-miR-548a-3p, hsa-miR-548ar-3p, hsa-miR-548az-3p, hsa-miR-548e-3p, hsa-miR-548f-3p, hsa-miR-5582-3p, hsa-miR-5680, hsa-miR-573, hsa-miR-6502-5p, hsa-miR-6728-3p, hsa-miR-6783-5p, hsa-miR-6817-3p,
hsa-miR-6824-5p, hsa-miR-6828-3p, hsa-miR-6873-3p, hsa-miR-7110-3p, hsa-miR-767-3p, hsa-miR-8060
